Organism: Homo sapiens
Source: Harmonizome dataset HPO Gene-Disease Associations
Set type: phenotype
Association: gene-phenotype associations by mapping disease genes to disease phenotypes
Measurement: association by data aggregation

Genes (16):
AXIN2, POLR3B, LTBP3, BCOR, CLDN1, TP63, ANKRD11, SH3BP2, SATB2, POLR3A, EDA, CCBE1, PORCN, PTHLH, KCNJ2, PAX9

Gene list: oligodontia
A tooth disease characterized by failure to develop on or more missing teeth. (Human Disease Ontology, DOID_0050591)
Link: http://compbio.charite.de/hpoweb/showterm?id=HP:0000677
